Organism: Drosophila melanogaster
Source: FlyBase gene groups

Members (4):
CG3792 CG1265 Ctns CG13784

Gene group: Slc66 family of lysosomal amino acid transporters (SLC66)
Identifier: FBgg0001658
Parent terms: subgroup of Transmembrane carrier proteins (SLC)
